GLPG3312
Homo sapiens, Probes & Drugs

Targets (23):
- LIMK1 (LIM domain kinase 1): biochemical pActivity 7.17
- CSF1R (colony stimulating factor 1 receptor): biochemical pActivity 6.21
- SIK2 (salt inducible kinase 2): inhibitor; biochemical pActivity 9.15
- ABL2 (ABL proto-oncogene 2, non-receptor tyrosine kinase): biochemical pActivity 6.31
- BMPR1B (bone morphogenetic protein receptor type 1B): biochemical pActivity 5.96
- SIK1 (salt inducible kinase 1): inhibitor; biochemical pActivity 8.7; cellular pActivity 8.7
- DDR1 (discoidin domain receptor tyrosine kinase 1): biochemical pActivity 7.24
- RIPK2 (receptor interacting serine/threonine kinase 2): biochemical pActivity 7.71
- ACVR1 (activin A receptor type 1): biochemical pActivity 6.0
- ACVR2A (activin A receptor type 2A): biochemical pActivity 6.07
- GAK (cyclin G associated kinase): biochemical pActivity 5.88
- YES1 (YES proto-oncogene 1, Src family tyrosine kinase): biochemical pActivity 6.22
- FYN (FYN proto-oncogene, Src family tyrosine kinase): biochemical pActivity 6.35
- NLK (nemo like kinase): biochemical pActivity 5.99
- KIT (KIT proto-oncogene, receptor tyrosine kinase): biochemical pActivity 5.84
- MAP3K20 (mitogen-activated protein kinase kinase kinase 20): biochemical pActivity 6.99
- BLK (BLK proto-oncogene, Src family tyrosine kinase): biochemical pActivity 6.14
- ACVRL1 (activin A receptor like type 1): biochemical pActivity 5.88
- ABL1 (ABL proto-oncogene 1, non-receptor tyrosine kinase): biochemical pActivity 6.49
- LCK (LCK proto-oncogene, Src family tyrosine kinase): biochemical pActivity 6.42
- LYN (LYN proto-oncogene, Src family tyrosine kinase): biochemical pActivity 6.57
- SIK3 (SIK family kinase 3): inhibitor; biochemical pActivity 9.22; cellular pActivity 9.22
- HCK (HCK proto-oncogene, Src family tyrosine kinase): biochemical pActivity 5.6
